# GUGGGGA

Organism: Mus musculus
Source: miEAA, miRBase Seed family mature

microRNAs (2):
- mmu-miR-491-5p
- mmu-miR-7003-5p
